Gene list: PMC7817781-Table 5.XLSX-overlap KO Vs AKT-OVLPdn AKT1
Species: Homo sapiens
Database: Enrichr library Rummagene kinases
Study: PMC7817781
Set type: gene sets mined from supplementary tables of open-access papers
Resource: https://rummagene.com/

Genes (1150):
PSG9, MMP11, SLC52A3, ARHGEF12, PLAT, CMTM8, NGF, LIMCH1, SLC19A2, SEMA4B, EHBP1L1, RDH10, CD83, FAM107B, KBTBD3, DKK3, TMEM167B, KDELR3, PCDHB11, HOMER2, VCL, IARS2, ERO1A, FBXO36, DHRS4L2,
SERGEF, CTH, DNAJC6, FBXO3, HLCS, EXOC2, MMP19, HTR1F, XAF1, CDC42EP2, PAX9, HIPK3, CYB561, DUSP4, PXYLP1, DOCK11, CCN1, BST2, MYRF, ERGIC1, HEYL, HEATR6, CD74, ASB1, ZNF557,
BCL7A, GALNT3, TNFRSF1A, DUSP1, LPP, INSIG1, SCIN, MLLT3, CYP11A1, PPP1R3B, DHRS4, MAML2, LRP5, VAT1, GPR65, CSF2, RNF168, DUSP5, GDE1, CAT, RAB37, CETN3, TNFSF12, SLC50A1, ADAMTS9,
SDC3, GPRIN3, BACE1, FCHSD2, ADGRL2, IGFBP6, GFM2, TNFRSF10B, PHLDB1, FGFBP3, NUDT22, SCAMP1, RBMS3, TMEM134, TMEM154, ARRDC4, RAC2, BCAT1, PPM1M, MACROD1, SEC23A, ANKRD42, PSG8, TFCP2L1, NFE2L3,
UNC93B1, RARG, DYSF, YPEL3, MGLL, NAGS, ST3GAL6, ATP13A2, TMSB4X, KMT5B, JAK1, LGALSL, VAMP8, CAMK1D, TRPT1, NUMA1, MSN, PRKY, CLU, DMKN, SEL1L3, DOCK6, INSIG2, NLRP7, RSF1,
LHFPL2, CREB3L1, LRP10, BCL2A1, LRBA, IDH1, ACO1, CDK20, MYORG, EVI5, EGFL7, SOX6, SLC46A3, SGTB, SEL1L, CAST, FBXL5, PDGFRB, SIPA1, ZNF735, MYO1D, PCSK9, RHOBTB3, TGFA, CEACAM5,
KLHDC2, SRRM3, DDHD1, NLRP2, RNF208, TMEM121, A4GALT, EPCAM, SQOR, CBL, ALDH1L1, TNFRSF10A, PHF21A, RNF10, RAB11FIP5, SEMA4F, ZNF679, PCED1A, TMEM181, BAIAP2L1, UEVLD, SNX2, PDIA4, ATP8A1, DUSP23,
KCTD21, ECHDC3, LY75, ELFN2, TUBG2, GREB1, CYP27A1, SMARCA1, LHB, GDF7, LRRC3, RECK, SLC11A2, TRIM21, METRNL, ARHGAP35, G0S2, CHP1, ACADVL, CRY2, TMED5, HMG20A, RNF214, PAK1, IL24,
CD151, USP25, IL1RAP, INPPL1, CEACAM6, RPS6KA2, CSRP1, ATP8B1, HIBADH, ALDH3B1, ERN1, KCNN3, SACK1H, RTN2, RDH11, OLFML2A, CLK3, SERPINB9, NLRP1, HSP90B2P, LRRC49, GPD1L, SHISA3, CKB, FDFT1,
ERBB3, AMOTL1, MSX2, TDRKH, CRLF2, MDK, MEIS3P1, MAGED2, SLC38A4, AKR1E2, LMO2, DRAM1, CCND2, FABP4, STAP2, FAH, PIK3C2B, NAMPT, SHANK2, SLC4A7, FBXL4, WNT3, TENM3, KCNC4, GPR162,
HSD17B4, ATF3, PJA2, GBP3, ARID5B, SUN3, HBEGF, B3GNT5, NALCN, ACSL4, CARS1, TMPRSS15, NR1H3, VIPR1, CTBS, GMIP, PTGS1, PFDN2, CDK2AP2, DOCK1, HPS3, SLC39A10, ECH1, SLCO4C1, PNPLA2,
LNPEP, ARRDC3, CRACR2B, TNFAIP8, SLC43A1, IBTK, TMEM156, KIRREL3, CEACAM1, DNAJB6, JCAD, FKBP9, CEBPD, IGSF8, ZNF558, ADAM17, CGB3, HIC1, MSMO1, CECR2, SPINT1, LMCD1, RALGDS, ISYNA1, APBA3,
OCLN, COMMD10, VPS54, ZNF486, HSD11B1, NMNAT2, SUSD3, ZNF354A, MYO7A, ACAP2, FAM171B, PDE11A, PICALM, AKT3, GHDC, CRELD1, CGB2, OAS1, CREB5, CFAP97, CCDC112, JPH2, CSTPP1, DNASE1, TXNDC15,
CDKN2D, CTDSP2, ANKRD13B, SPTLC2, SPTBN2, PBX4, PRXL2A, ATG2A, TMPRSS3, IFNGR2, PDGFA, ADGRD1, VSIR, PLA2G4A, TSPAN8, PTPN6, SETD5, MAP3K7CL, CUL5, LYRM1, DOCK2, JRKL, NECAP2, CACNG7, SEMA4G,
ZNF341, METTL15P1, SLC9A7, ITGA1, MAP4K5, IRAK2, TTC9C, VEGFB, PACSIN3, PRDM10, SLC25A23, STK39, CAPN5, DIXDC1, FYCO1, GAB4, CORO2A, PIK3CD, CNGA1, MORN4, SPG21, UVRAG, GNE, RAPGEF3, MSRB3,
SCRN2, GMFG, TMTC4, SLC6A6, NIPSNAP1, EPHA5, P2RX4, SNUPN, BAIAP3, SPOCD1, PRSS12, SBNO2, NFATC4, PRDX5, LRP8, GBP2, MCC, CALD1, CDC50A, PDZD2, RAB11FIP1, NECTIN2, MLYCD, ABTB2, CSNK1E,
FAM167A, GDF15, EFEMP2, ENDOD1, FCHO1, FNDC3B, SERINC2, GLRB, PLCD1, HEXB, MAGI1, SEMA3F, TMEM92, SEPTIN5, PTK6, DCUN1D3, NBR1, NFATC1, VPS16, GRK5, SREBF2, NTN1, PAOX, CLCN6, LAMC1,
CCDC88B, ISCA2, CCDC80, LOXL1, B3GAT3, PHACTR1, B4GALNT3, BMP8A, ALDH1A3, SEC63, ERO1B, CSNK1G3, RUSC2, XPOT, FHDC1, BEX2, NLRP3, LBH, CYP2R1, GSDME, ERLIN2, SLC41A2, TSPAN3, GNAL, APLP2,
CYP1B1, HDAC5, TMEM25, USF3, PRKD2, CLSTN1, MAP4K3, NINJ1, ADGRG6, FGD6, UBXN1, HSPB1, CD55, HOXB3, TBL1X, ITPR2, NKX2-8, LARGE2, TDRP, ARHGAP29, SMURF2, PPARG, RASSF2, PSG3, LRP3,
LOXL2, TAOK3, UBE2L6, CEP126, CDS2, CKAP5, TSG101, NEK3, CPED1, CLIC6, AGGF1, USP44, TNIK, LOX, KLHL5, FZD4, PSD4, ELMO2, TM7SF2, SIDT2, FAM234B, MPDZ, PLSCR4, KIF21B, NIPA1,
ACTR2, MTMR4, POGLUT3, MBP, IL10RB, DNAJC3, MYADM, PLD1, CXXC5, CHST15, VHL, NNMT, EML2, IL15RA, KIF3A, TMEM192, TRPM4, TNFRSF10C, SP6, ECE1, PARP11, PPM1J, YIF1A, GALNT6, BCL6,
DIAPH2, PEX19, HIVEP2, SUPT3H, SRI, NFKBIA, NME7, KRT19, APEH, COL1A1, IL17RD, PTGES, LCP1, TMEM123, APBB1, TMTC2, CSF1, ZG16B, CLDN7, PIM1, PRKAR2B, KLHL35, TPTEP2-CSNK1E, CITED4, HTATIP2,
POLK, COL4A1, ARL2, DNAH5, TFF2, GLI2, SLC22A15, TFPI, ITGA3, TNFSF10, HSD17B12, NFE2L1, PGM2L1, CAMK2D, SH3RF3, PSG1, ARB2A, GTF2E2, IL1A, FAM20B, ZNF506, RCN1, LONRF1, SPATA20, KCTD14,
CERT1, TUBGCP2, REEP3, DNAJC4, CEP170, DDX50, RASD2, DMD, EXT2, PAM, CAMTA2, TRIM2, MCTP2, TBL1Y, EXT1, ZMAT3, FBXO6, NKX2-1, CLDN12, F8, CCL28, GALC, SYT17, GRAMD1C, TBC1D1,
DENND5A, COL4A2, PIAS3, DOCK9, COL13A1, POLR3D, HABP4, STAT5A, TUBE1, NRCAM, PDGFB, SCARF1, STARD10, MIB1, PTP4A3, LRATD2, LRP4, CPM, ABHD2, PAQR8, LDLR, RAB27A, TGFBI, CAMKK1, PLEKHA7,
FHIP2A, CDKN1C, HCAR1, PER1, PARVA, TPD52L1, RAB39A, ADA, MAOA, RPH3AL, LLGL2, BAHCC1, STING1, HAS2, TMC6, BLVRB, NBAS, CHRNA1, ADAMTSL4, MADD, BATF2, SOS2, ZNF722, ZNF516, APBB2,
IFITM3, CGB1, CD274, MYH9, ITSN2, FRA10AC1, CFD, PDGFD, IKBKE, SLC36A4, TP53I11, SERPINE1, SEC24D, GAL3ST4, PPFIBP2, SMAD3, WDFY1, CTNND1, MEIS3, ARFIP1, KLF9, ASNS, PTGR2, TMEM135, LIPG,
CDR2, CYTH3, PYCARD, ARHGEF40, PSG6, FAM8A1, CPT1C, NES, SNAP91, EFHD2, CDH5, FKBP10, KMT2A, BEX1, SLFN11, FCGBP, CRIP2, HIP1, JMY, F2RL2, MAP3K20, TENT2, GRAMD2B, TAF10, TMEM218,
SMPD1, CTC1, BMP8B, SUSD5, ATP2B4, PRRC1, ARL10, CD40, SH3BP5, FUT1, BMP6, DHX32, ABHD17C, SLFN13, DAG1, CDK18, NLRX1, CYSTM1, RASA3, CNOT12, IL31RA, MID2, NSUN7, TM4SF1, PIGK,
LAMP3, CHRDL1, CGB7, LPAR2, ZNF329, KLHL28, EDIL3, SYNE3, TNK1, TPCN1, TIPARP, PNMA2, PSG4, ADAMTS15, NPR1, FBLIM1, TBC1D16, MITD1, INTS3, RAD50, TECPR1, ELF3, PPP2R5B, TRAK1, ABI2,
SIRT3, DIPK1A, GULP1, EXOC6B, CERS4, AMN1, RUMY1, ANKRD13D, PTPRH, RFX3, STK17B, KISS1, TMED9, EPAS1, CPT1A, RHOBTB1, SLC37A2, WIPI1, EFNA1, MPZL3, CDON, LAMA4, NLK, NRP2, WHAMM,
SLITRK4, PHLDA1, TLN1, ACSS1, TMBIM1, FIG4, FGFR4, CSTF3, IL17RE, OXTR, JUP, RAB6A, SEMA6D, CREBL2, SYTL3, SBF2, PCK2, SLC37A3, HES7, GCNT4, TNFRSF10D, TLCD5, PPARA, ATP2A3, RALGAPA1,
TCP11L1, DUSP16, ESRRA, PLEKHA2, OPTN, B4GALT1, LITAF, TNFRSF14, MAPT, HSP90B1, PCDHB12, MICAL2, PSG7, POLD4, GMDS, ATM, SERPIND1, ST8SIA4, TOM1L1, LOXL4, CTSF, ZDHHC24, SMIM29, EDEM2, STEAP2,
VSIG10L, GDPD1, FAM168A, CCSER2, DLG1, GRAMD4, DHPS, TRIM44, MAFF, BMAL1, CEP120, PAQR5, ERAP1, DAB2, NADSYN1, PELI1, GBP1, INSYN1, RAB6C, AK3, ATP9A, CCBE1, TMEM38A, ARHGAP22, TNFRSF21,
GANAB, TIRAP, MBTPS2, SLC44A2, YAP1, AKAP12, GLT8D1, AKNA, MAP3K21, KHNYN, FBXO39, GARRE1, RBM7, RPS6KA3, SRP54, ALDH7A1, ZFYVE9, FADS1, LGR4, USP28, ZNF217, ASIC1, PTPRJ, PRR36, SH3PXD2B,
LY75-CD302, CALR, IFITM2, DENND1C, SAMD8, ADGRF5, ARSK, ADAMTS2, TENM4, CMTM7, SLC66A3, GRK2, GPX8, MAN2A1, HSPG2, TNFRSF1B, MAP3K5, CCNB1IP1, ECI2, ATE1, FRMD4A, GAB2, XRRA1, AIF1L, MAPKBP1,
TEX14, PPIC, SIDT1, SLC16A5, NOTCH3, CEP57, SOX12, NINL, IL10RA, RUMY3, ARHGEF17, TCEA3, CHSY3, SYT9, PTPRM, STIM1, SSH3, IGF1R, CYP1A1, CDC42BPA, CCDC61, TAF1D, TMEM50B, MEIS3P2, JAK3,
CSPG4, BACH1, DHRS4L1, DSP, B4GAT1, LIPH, ARHGAP9, ITGB3, PDE7B, MARVELD2, MICAL1, TSPAN9, PIK3IP1, PLCB1, PITPNM1, ZCCHC2, CD9, CGB8, ITGA6, ROBO2, RUMY4, GOLGA7B, FSTL1, MGAT5, PDE4D,
VSTM2L, WBP2, TNFSF12-TNFSF13, POU2F2, TKFC, CASK, RAB8B, EXOSC7, PROS1, PPM1K, PANK3, RNF141, LRRC75B, DSG2, SLC2A4, PLCB2, ABHD4, KCTD12, TGDS, INPP5F, DENND4A, TCF4, SLC43A2, ACSS2, GPC6,
CPNE1, AFF1, SH3BP1, MPZL2, UBE2H, DLX3, NRIP1, GSAP, NUAK2, TTC28, ADAM23, FOXA2, MYO6, PTPN13, LMTK3, PPP1R26, CCDC90B, DSE, SLC25A37, LAT2, LPCAT4, THBD, PLA2R1, GLIS3, FN3K,
NUP210, KDM7A, ATP6V0A1, NYNRIN, EDEM3, MFGE8, TGFB1, AIG1, MAPRE3, PROCR, CACNB4, SLC27A1, TGFB1I1, PWWP2B, PPP1R9B, NMT2, APBA2, JHY, FRRS1, SIX3, TMC8, SUCLG2, TXNIP, FER, WARS1,
PLAC1, MR1, MATN3, TMEM41B, TMEM150C, NFKB2, CEACAM7, UCP2, TNIP1, IL1B, GPC1, SLC67A1, PDLIM5, OSBP, ZFP28, SDC4, LGMN, TNNT1, PPARD, EPB41L1, THSD4, ADAM10, OSTF1, ARL6IP5, HNMT,
UGCG, POMGNT1, IFITM1, KAZN, ZFP36, AHCYL1, ATP11B, CDK7, LIMD2, ACSL1, ADAMTS7, ST14, EXPH5, PBX1, FANCF, GSTM3, RASA1, RAPGEF5, CGB5, STXBP2, AK5, PCDH1, ACER3, MIA3, ARMCX2,
CA12, MAP4K2, COBL, RAB6D, LGALS3, MMD, RHBDD1, LANCL1, JAG2, ST3GAL1, CDKN1B, ANKRA2, SNX6, IQGAP2, AMPD3, EPB41, SAMD12, LIMK1, NUDT12, UBTD2, DARS1, CASP1, COL8A1, TSEN15, TESMIN,
ASPHD2, ZBTB18, ABCA2, WDR41, ICA1, DNMT3A, RYK, HSPA5, GALNT2, APOOL, GOLGA2, EXTL2, PGPEP1, SSPN, SUCO, KLF11, TPO, HSD17B8, ADM2, ASB2, SDHAF4, GCNT1, IGF2, PTPRS, CHD7,
PTPRF, FAM221A, SERPINH1, TC2N, RRAS, PLAAT3, FAM131A, ARAP3, PRKX, DPYD, LTBP3, SALL2, RHOT1, COLGALT2, RNF145, GXYLT2, HSPA1A, METTL15, RUMY2, KCNQ4, ANK2, ITGB5, SIM2, ACSL5, ARMC10
